Organism: Homo sapiens
Source: Harmonizome dataset HMDB Metabolites of Enzymes
Set type: metabolite
Association: protein-metabolite associations by manual literature curation
Measurement: association by literature curation

Genes (13):
- CYP2A6 (cytochrome P450 family 2 subfamily A member 6)
- CYP1A2 (cytochrome P450 family 1 subfamily A member 2)
- CYP2E1 (cytochrome P450 family 2 subfamily E member 1)
- CYP2C18 (cytochrome P450 family 2 subfamily C member 18)
- CYP2C9 (cytochrome P450 family 2 subfamily C member 9)
- CYP3A4 (cytochrome P450 family 3 subfamily A member 4)
- CYP2C19 (cytochrome P450 family 2 subfamily C member 19)
- SCN4A (sodium voltage-gated channel alpha subunit 4)
- GABRB3 (gamma-aminobutyric acid type A receptor subunit beta3)
- GABRB2 (gamma-aminobutyric acid type A receptor subunit beta2)
- SCN2A (sodium voltage-gated channel alpha subunit 2)
- CYP2C8 (cytochrome P450 family 2 subfamily C member 8)
- CYP2B6 (cytochrome P450 family 2 subfamily B member 6)

Set: Fospropofol
Link: http://www.hmdb.ca/metabolites/HMDB15661
